Set: MP:0005599 increased cardiac muscle contractility
Species: Mus musculus
Database: Enrichr library MGI Mammalian Phenotype 2017
Set type: genes associated with a phenotype

Genes (25):
- Akap12 (A kinase anchor protein 12)
- Ap4e1 (adaptor-related protein complex AP-4, epsilon 1)
- Asph (aspartate-beta-hydroxylase)
- Braf (B-Raf proto-oncogene, serine/threonine kinase)
- Csrp3 (cysteine and glycine-rich protein 3)
- Dusp8 (dual specificity phosphatase 8)
- Ednrb (endothelin receptor type B)
- Eif4ebp1 (eukaryotic translation initiation factor 4E binding protein 1)
- Fxyd1 (FXYD domain-containing ion transport regulator 1)
- Klf3 (Kruppel-like transcription factor 3 (basic))
- Klhl29 (kelch-like 29)
- Kras (Kras proto-oncogene, GTPase)
- Mrps34 (mitochondrial ribosomal protein S34)
- Mybpc3 (myosin binding protein C, cardiac)
- Myh6 (myosin, heavy polypeptide 6, cardiac muscle, alpha)
- Nos3 (nitric oxide synthase 3, endothelial cell)
- Pde4d (phosphodiesterase 4D, cAMP specific)
- Pik3cg (phosphatidylinositol-4,5-bisphosphate 3-kinase catalytic subunit gamma)
- Pln (phospholamban)
- Prdm4 (PR domain containing 4)
- Raf1 (Raf1 proto-oncogene, serine/threonine kinase)
- Rnf10 (ring finger protein 10)
- Sfrp2 (secreted frizzled-related protein 2)
- Sln (sarcolipin)
- Tbx3 (T-box 3)
